Gene list: SKOV3
Species: Homo sapiens
Database: Enrichr library ARCHS4 Cell-lines
Set type: genes most highly and specifically expressed in a cell line or tissue across uniformly processed public RNA-seq samples
Resource: http://amp.pharm.mssm.edu/archs4

Genes (2395):
A3GALT2 AACSP1 AAK1 AARSD1 ABCA1 ABCC1 ABCC3 ABCD3 ABHD12B ABHD17AP3 ABHD17AP5 ABHD3 ABL2 ABTB1 ACAP3 ACD ACP2 ACTL7A ACTN1 ACTN3 ADAM19 ADAM1A ADAM32 ADAMTS1 ADAMTS5
ADAMTS9 ADAMTSL3 ADCY6 ADCY9 ADGRA3 ADGRF3 ADGRG1 ADGRL2 ADM ADNP ADNP2 ADRB1 ADRB2 AFDN AFG2A AGAP1 AGO2 AGO3 AGPAT3 AGPAT4 AGPAT5 AGTPBP1 AHCYL1 AHDC1 AHNAK2
AHSA2P AKAP12 AKAP13 AKAP8L AKR1C3 ALCAM ALDH7A1 ALOX12P1 ALOX5 ALS2CL AMFR AMIGO2 AMIGO3 AMOTL2 AMTN ANHX ANK1 ANK3 ANKLE2 ANKRD10 ANKRD12 ANKRD30BP2 ANKRD33B ANKRD36 ANKRD36C
ANKRD50 ANKRD52 ANKRD54 ANKS1B ANO5 ANOS2P ANP32BP3 ANP32CP ANXA1 ANXA2R ANXA3 ANXA4 AP1G1 AP1M1 AP3D1 AP4S1 APBA2 APCDD1L APOL1 APOL2 APOL6 APOOL AQR ARAP2 ARAP3
ARB2A AREL1 ARHGAP11A ARHGAP12 ARHGAP17 ARHGAP21 ARHGAP23 ARHGAP29 ARHGAP32 ARHGAP39 ARHGEF10 ARHGEF10L ARHGEF11 ARHGEF12 ARHGEF2 ARHGEF37 ARHGEF40 ARHGEF5 ARID1A ARID1B ARID2 ARID3A ARID5B ARK2C ARL14EPL
ARL4C ARL4D ARMC8 ARRDC2 ARRDC3 ARRDC4 ARSA ASAP1 ASAP2 ASB1 ASH1L ASPH ASPNAT ASPSCR1 ASTN2 ASXL2 ATAD2 ATAD3C ATG12 ATG13 ATL3 ATMIN ATOSB ATP13A3 ATP5MC1P6
ATP5MK ATP8A1 ATP8A2P3 ATP8B1 ATP9B ATXN2 ATXN2L ATXN3 ATXN7 ATXN7L3 AURKB AVPR1B AXL B4GALNT4 B4GALT1 B4GALT6 BACE2 BAG3 BAG5 BAIAP2 BAIAP2L1 BASP1P1 BCAR3 BCDIN3D BCL11A
BCL3 BCL9L BCRP7 BECN1 BEND4 BEND7 BEST1 BICC1 BICD1 BICD1P1 BICD2 BICRA BIN1 BLOC1S4 BLOC1S6 BLTP3A BMPR1AP2 BMPR1B BMS1P12 BMS1P7 BNC2 BNIP3P16 BNIP3P4 BOD1L1 BOLA2B
BRAT1 BRD4 BRD7P1 BRI3BP BRICD5 BROX BRSK2 BRWD1 BSCL2 BTBD10 BTBD3 BTBD7 BTBD9 BTG3 BTN3A2 BUB1 BUB1B C12orf57 C13orf42 C1orf116 C1QL1 C2CD4B C5AR1 CA12 CA5A
CAB39 CACNA1A CACNA2D1 CACNA2D3 CACNG8 CADM1 CAGE1 CALB1 CAMK1G CAMK2B CAMK2G CAMK2N1 CAMSAP1 CAMSAP3 CAPN12 CAPN2 CAPRIN2 CARD8 CASP3 CATSPERG CATSPERT CAV1 CAV2 CAVIN3 CAVIN4
CBFA2T2 CBL CBLL2 CBR1 CBX5 CC2D1B CCAR1 CCBE1 CCDC138 CCDC144BP CCDC144CP CCDC150 CCDC184 CCDC30 CCDC66 CCDC80 CCDC85C CCDC93 CCN3 CCNB3P1 CCNF CCNG2 CCNI2 CCNL1 CCNT1
CCR4 CD200 CD24 CD3G CD44 CD47 CD70 CDC16 CDC25B CDC42BPB CDC42P5 CDC42SE2 CDC5L CDCP1 CDH16 CDH18 CDH4 CDH6 CDK11A CDK17 CDK19 CDK5R1 CDK9 CDKN2C CDON
CDYL CDYL2 CEBPB CEBPD CELF4 CELF5 CELSR1 CELSR2 CENPB CENPE CENPI CEP112 CEP120 CEP128 CEP170B CEP192 CEP20 CEP295 CEP72 CEP83 CEP95 CEP97 CERK CFAP157 CFAP47
CFLAR CHD2 CHFR CHMP1B CHMP4B CHRFAM7A CHRNA5 CHST11 CHST2 CHST3 CHST5 CIBAR1 CIC CIRBP CISH CIT CKAP2L CKAP4 CLASP1 CLCF1 CLDN1 CLDN11 CLDN16 CLEC4G CLIC4P1
CLIP1 CLIP2 CLIP4 CLK1 CLN3 CLN8 CLNK CLOCK CLUHP3 CMTM3 CMTM4 CNBD1 CNDP2 CNKSR2 CNN3 CNNM2 CNOT12 CNR2 CNTN1 COG8 COL12A1 COL4A1 COL4A2 COL4A3 COL5A1
COL6A2 COL6A3 COL7A1 COL8A1 COLEC12 COP1P1 COQ4 COX5AP2 COX7B2 COX7C CP CPEB1 CPNE2 CRB1 CREBBP CRIP2 CRLF2 CRTC2 CSF1 CSF2 CSKMT CSNK1D CSRNP2 CSTF3 CTC1
CTDP1 CTIF CTPS1 CTRL CTSA CTSW CTSZ CTTNBP2 CUEDC1 CUL3 CUL9 CUX1 CWC15 CXCL1 CXCL2 CXCL3 CXCL8 CXCR5 CXXC5 CYCSP19 CYCSP2 CYCSP35 CYCSP4 CYP1B1 CYP2D6
CYP2D7 CYP2D8P CYP4F11 CYTH1 CYTH2 CYTH3 DAAM2 DAB2IP DAPK1 DAPK3 DCAF12 DCAF12L1 DCAF4 DCBLD1 DCBLD2 DCDC2 DCP1A DCUN1D1 DCUN1D2 DCUN1D3 DDI2 DDX11 DDX19A DDX39B DDX3X
DDX52 DDX60L DEGS1 DENND5B DGCR8 DGKA DGKH DHRS2 DIAPH3 DIP2C DKC1 DKK3 DLEC1 DLEU1 DLG1 DLG5 DMGDH DMRT3 DNAAF1 DNAH14 DNAH9 DNAJB12 DNAJB5P1 DNAJC13 DNAJC16
DNAJC27 DNAJC5 DNAL1 DNASE1 DNHD1 DNM1L DNM2 DNM3 DNMT3A DOCK1 DOCK10 DOCK11P1 DOCK3 DOCK6 DOCK7 DOCK9 DOK2 DONSON DPH3P1 DPP4 DPP6 DPP9 DPPA4 DPRXP2 DPYD
DPYSL3 DRAXIN DSCAML1 DSE DSP DSPP DST DTL DUSP1 DUSP14 DXO DYNC2H1 DYNLL1 DYNLT1 DYNLT3P2 DYRK1A DYRK2 E2F3 E2F7 EBF4 ECPAS ECT2 EDC4 EDN1 EED
EEF1A1P31 EEIG1 EFCAB13 EFCAB9 EFNA1 EFNA5 EFNB2 EFR3A EFR3B EGFEM1P EGFR EGR1 EHD2 EHF EHMT1 EIF1 EIF2AK4 EIF4A1 EIF4A1P7 EIF4A2 EIF4G3 ELAVL3 ELF3 ELFN2 ELK4
ELMO2P1 ELMOD3 EMC3-AS1 EMG1 EMP1 ENC1 ENKD1 ENTPD4 ENTREP2 EOGT EP400 EPB41L1 EPB41L4A EPG5 EPHA1 EPHA2 EPHB2 EPS15 EPS8L2 ERBB2 ESCO1 ESR1 ETFBKMT ETS1 EVA1A
EWSR1 EXOC6B EXOC7 EXOSC10 EXOSC6 EXPH5 EXTL3 EYA1 EYA4 F8A1 F8A3 FABP5P3 FADS3 FAM110D FAM111A FAM135A FAM149A FAM167A FAM171A1 FAM171B FAM193A FAM197Y7 FAM204A FAM204BP FAM20C
FAM216A FAM76A FANCA FANCG FAR1 FARP1 FARSBP1 FASTKD4 FAT1 FBRS FBXL16 FBXL18 FBXL20 FBXO11 FBXO17 FBXO28 FBXO38 FBXO9 FBXW11 FCGR2A FDCSP FFAR2 FGD4 FGD6 FGF18
FGF2 FGF23 FGF8 FGFBP1 FGFR1 FGFR1OP2 FGFRL1 FHIP2B FHL2 FHOD3 FIGN FLACC1 FLG2 FLRT2 FLRT3 FMN1 FMNL2 FNBP1 FNDC1 FNDC3B FNTA FOS FOSL1 FOSL2 FOXC1
FOXD1 FOXE1 FOXO3 FOXP1 FRK FRS2 FRYL FSD1 FSD1L FSD2 FSTL1 FTLP10 FUT4 FUT8 FUT9 FZD3 FZD5 FZD6 FZR1 G0S2 GABPB1 GABRA6 GABRP GADD45A GADD45B
GALE GALNT7 GAN GARIN2 GARNL3 GAS2L1 GAS6 GBA2 GBP1P1 GBP3 GBP4 GBP5 GCC2 GCM1 GCNT1 GCNT2 GCNT3 GCNT4 GDA GDPGP1 GEM GEMIN6 GFOD1 GFPT1 GFRA1
GGA3 GIGYF1 GJA1 GJC1 GLDCP1 GLI2 GLIS2 GLIS3 GLRX5 GLS GLYR1 GMFB GMFBP1 GMPSP1 GNAQ GNE GNL3 GOLGA6L4 GOLGA8R GOLGB1 GOLM1 GON4L GOSR1 GP5 GPAM
GPAT3 GPATCH2 GPHRA GPM6A GPR15 GPR151 GPR161 GPR35 GPR85 GRAMD2B GRB7 GRIN2A GRIN2B GRM3 GRWD1 GSK3B GSTT4 GTF2E2 GTF2IP1 GTF2IRD1 GTF2IRD2B GUCY2F GULP1 H1-1 H1-12P
H1-2 H1-3 H1-4 H1-5 H2AC11 H2AC12 H2AC13 H2AC14 H2AC16 H2AC17 H2AC18 H2AC19 H2AC20 H2AC21 H2AC4 H2AC6 H2AC7 H2AC8 H2AX H2BC10 H2BC11 H2BC12 H2BC12L H2BC13 H2BC14
H2BC15 H2BC16P H2BC17 H2BC18 H2BC21 H2BC26 H2BC3 H2BC4 H2BC5 H2BC7 H2BC8 H2BC9 H3C1 H3C10 H3C11 H3C12 H3C13 H3C14 H3C15 H3C2 H3C3 H3C6 H3C7 H3C8 H3P26
H3P38 H3P6 H4C1 H4C11 H4C14 H4C15 H4C16 H4C2 H4C3 H4C4 H4C5 H4C8 H4C9 HACE1 HAS1 HAS3 HAUS3 HAVCR1 HBEGF HCG4 HCG4P11 HDAC7 HECTD1 HECTD4 HELZ
HEPACAM HERC2 HERC2P9 HERC5 HES7 HEXIM1 HEY1 HGS HGSNAT HHLA1 HHLA2 HIF1A HIGD1AP1 HINFP HINT2 HINT3 HIPK2 HIPK3 HIVEP1 HIVEP2 HKDC1 HLA-A HLA-B HLA-DQA1 HLA-E
HLA-F HLA-G HLA-V HMBOX1 HMG20B HMGA2 HMGB2 HMGCS1 HMGN1P14 HMOX1 HNF1B HNRNPA0 HNRNPA1P29 HNRNPA1P54 HNRNPH3 HNRNPL HNRNPM HNRNPUL2 HOOK1 HOOK3 HOXA13 HOXA3 HOXB2 HOXB3 HOXB4
HOXB5 HOXB6 HOXB7 HOXB8 HOXD1 HOXD8 HR HRCT1 HS3ST1 HS6ST1 HSD17B12 HSD17B3 HSPA14 HSPA4 HSPA8 HSPE1P10 HSPE1P8 HSPG2 HTRA1 IBSP IBTK ID1 IDO1 IER2 IER3
IER5L IFFO2 IFI16 IFIT2 IFNGR1 IFNL3P1 IFT172 IFT57 IGF2BP2 IGFBP3 IGFBP7 IGFN1 IGKV1OR9-2 IHO1 IL1A IL1R1 IL1RAPL1 IL5RA IL6 IMP3P2 IMPA2 IMPDH1P10 INAVA ING1 ING5
INPP5F INSIG1 INTS6 IPO5P1 IQCF1 IQGAP3 IQSEC1 IRAK2 IREB2 IRF1 IRF2BPL IRF3 IRF5 IRS2 ISCA2P1 ISLR2 ITGA3 ITGA5 ITGAV ITGB1BP2 ITGB4 ITGB6 ITGB8 ITIH4 ITPR3
ITPRIPL2 ITSN1 IVNS1ABP JAG2 JAM3 JMJD6 JMY JUN JUNB KAAG1 KANSL1 KANSL2 KAT6A KAT7 KATNAL1 KAZN KBTBD13 KBTBD2 KCNC4 KCNJ15 KCNJ2 KCNJ3 KCNJ6 KCNK1 KCNK5
KCTD1 KCTD4 KCTD9P2 KCTD9P4 KDM2A KDM4A KIAA0232 KIAA0513 KIAA1328 KIAA1958 KIF12 KIF13B KIF18A KIF1B KIF23 KIF2A KIF3A KIF3B KIF3C KIN KIRREL1 KLC1 KLC2 KLF10 KLF12
KLF13 KLF3 KLF5 KLF6 KLF7 KLHL11 KLHL15 KLHL2 KLHL36 KLHL42 KLK10 KLLN KMT2A KMT2C KMT2D KNDC1 KNTC1 KPNA5 KRABD2 KRAS KRCC1 KRT18P13 KRT18P37 KRT18P6 KRT18P8
KRT19 KRT223P KRT27 KRT7 KRT80 KRT8P3 KRT8P48 KRTAP5-4 KRTCAP2 KTN1 KXD1 L1CAM L3MBTL2 LAMA3 LAMA5 LAMB1 LAMB3 LAMC1 LAMC2 LARP4B LARP6 LASP1 LATS1 LCMT2 LCN2
LCOR LDLR LDLRAD2 LEMD3 LGR4 LHX1 LIF LIFR LIMCH1 LIMK1 LIMS2 LIN37 LINC00431 LINC00598 LIPG LITAF LMO3 LMTK2 LONP1 LONRF1 LONRF2 LOXL2 LPAR4 LPP LRATD2
LRCH3 LRIG3 LRMDA LRPAP1 LRRC36 LRRC38 LRRC45 LRRC69 LRRC73 LRRFIP1 LRRIQ4 LRRK1 LRRN1 LRTM1 LSAMP LSM12 LSM5 LSM6 LTO1P1 LURAP1L LUZP1 LY75 LYPD4 LYRM4 LYST
MACF1 MACROD2 MAD1L1 MAEA MAFF MAFG MAL MAL2 MALT1 MAML2 MAN2C1 MAP1B MAP1LC3B MAP1S MAP2K2 MAP2K4 MAP3K1 MAP3K14 MAP3K2 MAP3K4 MAP3K6 MAP3K8 MAP3K9 MAP4K5 MAP9
MAPK8 MAPK9 MAPKAP1 MAPKBP1 MARCHF6 MARK3 MAST1 MAST2 MATCAP2 MAU2 MAVS MBD1 MBD2 MBOAT1 MBP MCTP1 MDM4 MECOM MECP2 MED13 MED15 MED22 MEF2A MEF2D MEFV
MEIS1 MELK MEMO1 MEMO1P4 MET MEX3C MFAP3L MGA MGAT3 MGAT4B MGLL MIA2 MICA MICAL2 MICAL3 MICALL1 MICU3 MIDEAS MIDN MIEN1 MIER1 MILR1 MIMS1 MINAR2 MIPOL1
MIR1915HG MIS18BP1 MISFA MISP MITD1 MITF MKNK1 MKNK2 MKRN9P MLLT3 MLXIP MMP1 MMP16 MMP7 MMS22L MNT MOGAT1 MOK MOV10 MPI MPLKIP MPP3 MPV17L MRPL42P4 MRPL48P1
MRPL49P2 MRTFB MS4A7 MSANTD3 MSC MSH5 MSL1 MSL2 MSMO1 MSR1 MSX1 MT-ATP8 MT-ND3 MT-ND4L MT-ND6 MT2A MTAPP2 MTATP6P1 MTATP6P2 MTATP8P1 MTATP8P2 MTCL1 MTCO1P12 MTCO1P3 MTCO1P40
MTCO2P2 MTCO2P22 MTCO2P27 MTHFD2P1 MTMR2 MTMR9 MTND1P23 MTND2P28 MTND4LP1 MTND4LP30 MTND4P30 MTND5P11 MTND5P21 MTND6P3 MTRNR2L1 MTRNR2L10 MTRNR2L11 MTRNR2L13 MTRNR2L2 MTRNR2L3 MTRNR2L4 MTRNR2L5 MTRNR2L6 MTRNR2L7 MTRNR2L8
MTURN MTUS1 MUC1 MUSTN1 MVP MXRA5 MYADM MYEOV MYH3 MYH7B MYL6BP1 MYLIP MYNN MYO10 MYO18A MYO9A MYOF MYOG MYRF MYRFL NABP1 NACC2 NAGPA NALCN NANOS1
NAP1L4 NAPB NAV1 NAV2 NBEAL1 NBL1 NBPF10 NBPF9 NCALD NCAM1 NCKAP1 NCKAP5L NCOA6 NCOR2 NCS1 NDRG1 NDST1 NDST4 NDUFA3P3 NDUFC1 NDUFS7 NEB NEDD4 NEDD4L NEGR1
NEK1 NEMF NEUROD1 NEUROD2 NF2 NFAT5 NFIA NFIX NFKB2 NFKBIA NFKBID NFKBIZ NFX1 NGF NHLRC2 NHSL3 NIBAN1 NIBAN2 NID2 NIFKP4 NIFKP9 NIN NKAIN4 NKX6-3 NLRC5
NLRP2 NMD3 NMT1 NMUR2 NNMT NOC2LP2 NOG NOP56 NOP58 NOPCHAP1 NOTCH1 NOVA1 NOVA2 NPAS2 NPAS3 NPC1 NPEPPS NPFFR1 NPHP3 NPHP4 NPIPB3 NPIPB4 NPIPB5 NPIPB9 NPLOC4
NPM1P14 NPM1P40 NPR2 NR1D1 NR2C1 NRCAM NRG1 NRIP1 NRIP3 NRP1 NRSN1 NRTN NSD1 NSD2 NSMAF NSRP1 NT5DC3 NT5E NTNG1 NUAK1 NUAK2 NUDCD2 NUMB NUP50 NUP98
NUS1P1 NUTM2HP NXF1 NYX OCIAD2 OCLN ODF2 OFCC1 OGFOD1P1 OGFRL1 OIT3 OLFML3 ONECUT2 OPRK1 OPTN OR11H6 OR13Z1P OR2D2 OR4A14P OR52B6 OR52E5 OR52E6 OR52H1 OR52T1P OR56B2
OR6A2 OR6B3 OR7E16P OR7E55P OR8B5P OR9Q1 OSBPL11 OSGEP OSGIN2 OSMR OTOP3 OTUD3 P2RY13 P2RY2 P3H2 P3H3 PADI1 PAF1 PAFAH1B1 PAIP1P1 PAK3 PALLD PAN3 PANK2 PAPLN
PAPOLG PAQR5 PAQR7 PARD3 PARD6B PARP14 PARP6 PARP8 PARVA PATJ PAX1 PAX8 PCDH17 PCDH9 PCDHA14 PCDHA3 PCDHA5 PCDHA8 PCDHB1 PCDHB15 PCDHB18P PCDHB3 PCDHB8 PCDHGB2 PCDHGB6
PCDHGB7 PCF11 PCLAF PCNX2 PCSK5 PDE10A PDE1C PDE7B PDGFA PDGFC PDGFRL PDIA3P2 PDLIM2 PDP1 PDS5B PDXK PDZD8 PDZK1IP1 PELI2 PELO PER3 PEX26 PFAS PFKFB3 PFKP
PFN1P2 PGBD3 PGBD4 PGM5P2 PHACTR2 PHACTR4 PHB1P7 PHB2 PHC3 PHF10 PHF12 PHF5AP1 PHKG2 PHLDA1 PHLDB1 PIAS2 PIF1 PIGO PIK3R1 PIKFYVE PIP4K2B PIP5K1C PIWIL4 PKD1 PKD1P5
PKD2 PKNOX1 PLA2G4C PLAAT4 PLAG1 PLAU PLAUR PLCB4 PLCD3 PLCE1 PLCG2 PLEC PLEKHA1 PLEKHA3 PLEKHA7 PLEKHG2 PLEKHG3 PLEKHG5 PLEKHM1 PLK2 PLK3 PLLP PLPP3 PLS3 PLXNA1
PLXND1 PMEPA1 PMFBP1 PML PNLDC1 PNMA1 PNMA6B PNMT PNP PNPLA6 PNRC1 PNRC2P1 PODXL POGK POGZ POLR2MP1 POMP POMT2 POU2F1 PPARA PPARGC1B PPEF2 PPFIA1 PPID PPIE
PPIL6 PPM1A PPM1N PPP1R10 PPP1R11P1 PPP1R13B PPP1R14BP2 PPP1R15A PPP1R18 PPP1R1B PPP1R26 PPP1R27 PPP1R3B PPP1R8P1 PPP1R9B PPP2CB PPP2R2C PPP2R2D PPP4R1 PPP4R3A PRDM1 PRDM15 PRDM2 PRDX2P1 PREX2
PRICKLE2 PRKCA PRKCZ PRKD3 PRMT3 PROSER3 PRPF39 PRR14L PRR5L PRRG2 PRRG3 PRSS33 PSEN1 PSG2 PSG4 PSMB8 PSMC1P5 PSMC5 PSMD8P1 PTAR1 PTCD3 PTCH2 PTGIR PTGIS PTK2
PTPN12 PTPN14 PTPN3 PTPRB PTPRF PTPRJ PTPRK PTPRM PURB PUS1 PVR PVRIG2P PXDN PYGB RAB11FIP1 RAB11FIP5 RAB12 RAB22A RAB29 RAB3IP RAB4A RABGAP1 RABGGTB RACK1 RAD21L1
RAD52 RAD54L2 RALGAPA2 RANBP1 RANBP17 RANBP3 RAPGEF3 RAPGEF4 RAPH1 RARG RASAL2 RASEF RASSF6 RASSF9 RBAK RBBP6 RBM15 RBM17 RBM23 RBM25 RBM33 RBM47 RBM5 RBM8B RBMS1
RBMS2 RBMX RBPJP6 RBPMS2 RBPMSLP RC3H1 RC3H2 RCN2 REC8 REEP1 REL RELA RELB RESF1 RFC4 RGP1 RGPD6 RGS16 RGS22 RGS3 RHBDL3 RHD RHOF RHOT1P3 RHOXF2B
RHPN2 RIC8B RICTOR RIMBP3C RIMS4 RIN2 RIPK1 RIPK2 RIPK4 RIT1 RMND5A RMND5B RNASEH2B RND3 RNF123 RNF144B RNF149 RNF150 RNF168 RNF212 RNF213 RNF215 RNF217 RNF38 RNF6
RNY4P13 ROPN1L RPE65 RPEP3 RPF2 RPGRIP1 RPL10 RPL13 RPL13A RPL15P4 RPL17 RPL17P40 RPL18A RPL21 RPL21P135 RPL23 RPL23A RPL26P9 RPL27A RPL29P25 RPL3 RPL32 RPL34P21 RPL36AP13 RPL39P34
RPL3P4 RPL4 RPL5 RPL6P27 RPL7A RPL7AP64 RPL7P2 RPL7P27 RPLP1P13 RPLP2 RPP38 RPS11 RPS13 RPS2 RPS20 RPS20P25 RPS24P18 RPS26 RPS26P49 RPS29P22 RPS2P39 RPS2P45 RPS3A RPS3AP3 RPS3AP46
RPS6KA4 RPS6KA5 RPS6KA6 RPS8 RPSAP48 RPSAP52 RRAD RRAS2 RREB1 RRP1 RSPRY1 RSRC1 RSRC2 RTEL1 RTL6 RTTN RUFY1 RUFY2 RUFY3 RUNDC1 RUNX1 RUNX2 RUSC2 RXFP1 RYK
S100A10 S100A13 S100A16 S100A2 S100A4 S100A6 SACK1A SACS SAFB SAFB2 SALL1 SAMD9L SAP30BP SBF1 SBF2 SBNO1 SBNO2 SCAI SCAND3 SCD5 SCGB1D2 SCGB3A2 SCHIP1 SCN2A SCNM1
SCUBE1 SCUBE2 SDC1 SDC3 SDC4 SDCBPP1 SDHCP3 SDK2 SEC11B SEC14L1 SEC14L2 SEC24B SEMA3A SEMA3C SEMA4B SEMA4D SENP5 SENP6 SENP7 SEPTIN9 SERPINB9 SERTAD2 SESTD1 SETD1A SETD1B
SETD2 SETD4 SETD5 SETDB1 SETP5 SEZ6 SFN SFT2D2 SFT2D3 SFXN5 SGK1 SGK2 SH3BP2 SH3BP4 SH3RF2 SH3TC2 SHANK3 SHF SHISAL1 SHOC2 SHOX SHPRH SHROOM3 SHTN1 SIAE
SIK1 SIK2 SIM2 SIMC1 SIN3A SINHCAFP3 SIPA1 SIRT7 SIX3 SKI SKIL SLC10A2 SLC13A3 SLC15A1 SLC20A1 SLC22A9 SLC24A3 SLC24A5 SLC25A24 SLC25A32 SLC25A44 SLC26A2 SLC2A1 SLC2A14 SLC30A4
SLC35A3 SLC35F3 SLC35F5 SLC35F6 SLC38A6 SLC3A1 SLC3A2 SLC41A2 SLC44A3-AS1 SLC4A1APP1 SLC5A3 SLC66A1LP SLC66A2 SLC7A11 SLC8A1 SLC9A2 SLCO1B3 SLCO1B7 SLCO1C1 SLFN12 SLFN13 SLFN5 SLIT3 SLITRK5 SLMAP
SLPI SLX9P1 SMAD2 SMAD3 SMAD7 SMARCA1 SMARCA5 SMC3 SMC4 SMCO2 SMG1 SMG1P1 SMG1P3 SMG1P4 SMG1P7 SMO SMOC2 SMU1 SMURF1 SMURF2 SNAI2 SNAPC1 SNHG33 SNRPCP4 SNRPGP10
SNX13 SNX16 SNX7 SNX9 SOCS2 SOCS3 SOCS4 SOCS5 SOCS6 SOD2 SORBS3 SOS1 SOS2 SOX11 SOX12 SOX17 SOX4 SP100 SPACA6 SPANXB1 SPANXC SPARC SPART SPATA31D3 SPATA6
SPDL1 SPECC1 SPEN SPIDR SPIN1 SPINT2 SPIRE1 SPP1 SPPL2A SPPL2B SPRED2 SPRR1A SPSB1 SPTAN1 SPTBN1 SPTBN2 SRGAP1 SRP68 SRRM1 SRSF10P1 SRSF12 SRSF5 SRSF6 SSH1 SSH2
ST3GAL2 ST8SIA1 STAG2 STAG3 STAM STARD3 STARD9 STAT3 STAT6 STC1 STK10 STK24 STK3 STOX2 STRN4 STXBP3 SULF2 SULT1A1 SULT1A3 SULT1C2 SUPT5H SUPT6H SUSD6 SUZ12 SUZ12P1
SYCP2 SYN2 SYNE1 SYNE2 SYNJ2 SYNM SYNPO SYT14 SYT16 SZT2 TACSTD2 TADA2A TAF1 TAF15 TAF1D TAF4 TANC2 TAP1 TAPBP TARDBP TBC1D14 TBC1D29P TBC1D3F TBC1D3JP TBC1D3P2
TBC1D3P3 TBC1D8 TBC1D9 TBL1XR1 TBP TBR1 TBX1 TBX15 TCAP TCF24 TCF25 TCF7L2 TCFL5 TCIM TDO2 TDRD3 TEAD1 TEC TEKT1 TENM1 TENM3 TENT4A TEPSIN TERF2 TESK1
TFAP2A TFPI2 TGFBI TGIF1 TGM2 THAP12P1 THAP6 THBD THBS1 THOC1 THOC6 THRB THUMPD1 THY1 TIMM21 TIMM50 TIMP2 TK2 TLCD3B TLK1 TLK2 TLN1 TM4SF1 TM6SF2 TMA16P1
TMBIM4 TMC5 TMCC1 TMCO2 TMEM107 TMEM130 TMEM170B TMEM177 TMEM212 TMEM45A TMEM68 TMEM92 TMOD2 TMSB4X TMSB4XP6 TMX2P1 TNF TNFAIP2 TNFAIP3 TNFRSF10B TNFRSF10D TNFRSF12A TNFRSF1A TNFSF10 TNFSF13B
TNFSF9 TNIP3 TNPO1 TNRC6B TNS3 TOPORS TP53BP2 TPH2 TPM2 TRA2A TRA2B TRAF3 TRAF4 TRAF6 TRAPPC10 TRAPPC3 TRAPPC8 TRHDE TRIB2 TRIM2 TRIM25 TRIM38 TRIM41 TRIM56 TRIM64FP
TRIM72 TRIM80P TRIML2 TRIO TRIOBP TRIP11 TRMT9B TRO TROAP TRPS1 TRPV3 TSC2 TSC22D2 TSKU TSLIG3C TSPAN1 TSPAN14 TSPAN2 TTBK2 TTC28 TTC3 TTC39C TTC7B TTC9C TTI2
TTK TTLL5 TUBA1A TUBAP4 TUBGCP4 TUBGCP5 TULP4 TUT4 TWIST1 TXNIP TXNL4A U2AF1 UBA5 UBAP2 UBE2C UBE2L2 UBE2NP1 UBE2R2 UBE3A UBE4B UBL3 UBL5P4 UBTF UBTFL8 UBTFL9
UBXN11 UCK1 UGCG UGDH UGT2B24P UGT2B26P UGT2B7 UIMC1 UNC119B UNGP1 UNKL UPF3AP1 UPP1 URAHP URI1 USF3 USHBP1 USP13 USP25 USP31 USP34 USP36 USP40 USP47 USP53
USP54 USP6NL USP7 USP8 VAPB VCAN VCPIP1 VEGFA VGLL4 VIM VMP1 VN2R19P VPS13A VPS25 VPS26C VPS29 VPS37B VPS4B VRK3 WASH6P WASHC4 WBP1 WDFY3 WDR27 WDR37
WDR74 WDR90 WDTC1 WEE1 WNT3 WNT3A WNT7A WNT7B WSB2 WTAP WTIP WWC1 WWC2 WWTR1 XKR4 XYLT2 YIPF7 YPEL1 YTHDF1 YY1 YY1AP1 ZBED10P ZBED2 ZBED4 ZBED5
ZBTB10 ZBTB20 ZBTB34 ZBTB38 ZBTB43 ZBTB7A ZBTB7C ZBTB8A ZBTB8B ZC3H12A ZC3H12C ZC3H13 ZC3H4 ZC3HAV1 ZCCHC14 ZEB1 ZFAND2B ZFHX3 ZFHX4 ZFP14 ZFP30 ZFP36 ZFP36L1 ZFP36L2 ZFP82
ZFR2 ZFX ZHX3 ZIC2 ZMAT3 ZMYM2 ZMYND11 ZNF10 ZNF100 ZNF114 ZNF121 ZNF133 ZNF148 ZNF217 ZNF250 ZNF257 ZNF26 ZNF263 ZNF264 ZNF268 ZNF274 ZNF277 ZNF280B ZNF281 ZNF292
ZNF30 ZNF302 ZNF317 ZNF320 ZNF333 ZNF347 ZNF354B ZNF354C ZNF367 ZNF395 ZNF415 ZNF418 ZNF426 ZNF43 ZNF432 ZNF440 ZNF451 ZNF462 ZNF470 ZNF473 ZNF479 ZNF48 ZNF483 ZNF486 ZNF492
ZNF493 ZNF506 ZNF507 ZNF516 ZNF518B ZNF542P ZNF546 ZNF551 ZNF555 ZNF561 ZNF565 ZNF567 ZNF578 ZNF585B ZNF606 ZNF607 ZNF608 ZNF610 ZNF614 ZNF618 ZNF626 ZNF627 ZNF638 ZNF646 ZNF649
ZNF652 ZNF66 ZNF667 ZNF675 ZNF676 ZNF680 ZNF681 ZNF688 ZNF7 ZNF700 ZNF701 ZNF704 ZNF705D ZNF707 ZNF724 ZNF725P ZNF727 ZNF729 ZNF730 ZNF75A ZNF765 ZNF766 ZNF772 ZNF773 ZNF778
ZNF780B ZNF791 ZNF800 ZNF808 ZNF813 ZNF816 ZNF823 ZNF83 ZNF84 ZNF841 ZNF844 ZNF85 ZNF850 ZNF875 ZNF880 ZNF91 ZNG1C ZSCAN18 ZSCAN29 ZSWIM6
